beta-endorphin receptor activity
Sus scrofa, Gene Ontology annotations

Combining with beta-endorphin, and transmitting the signal across the membrane by activating an associated G-protein. Beta-endorphin is a peptide, 31 amino acids long, resulting from processing of the precursor proopiomelanocortin (POMC).

Identifier: GO:0004979
Parent terms: is a melanocortin receptor activity; is a G protein-coupled opioid receptor activity; is a neuropeptide receptor activity
Aspect: molecular function
Evidence codes: IBA biological aspect of ancestor; IEA electronic annotation

Genes annotated directly (1):
- OPRM1 (opioid receptor mu 1): enables, IEA; IBA
